GO term: regulation of dorsal/ventral axon guidance
Species: Caenorhabditis elegans
Database: Gene Ontology annotations
Description: Any process that modulates the frequency, rate or extent of dorsal/ventral axon guidance.
Identifier: GO:1905815
Synonyms: regulation of dorsal-ventral axon guidance; regulation of dorsal/ventral axon pathfinding; regulation of dorsoventral axon guidance
Parent terms: is a regulation of axon guidance
Regulates: regulates dorsal/ventral axon guidance
Aspect: biological process
Evidence codes: IGI genetic interaction; IMP mutant phenotype

Genes annotated directly (10):
- unc-5 (Netrin receptor unc-5): involved in, IMP PMID:25371370; IMP PMID:30045855
- rpm-1 (E3 ubiquitin-protein ligase rpm-1): involved in, IGI with clec-38, unc-6 PMID:18434533
- unc-6 (Netrin unc-6): involved in, IGI with unc-40, clec-38 PMID:18434533; IGI with clec-38 PMID:18434533; IGI with clec-38, rpm-1 PMID:18434533; IMP PMID:30045855
- unc-33 (Amidohydrolase-related domain-containing protein;Protein unc-33): involved in, IMP PMID:25371370; IMP PMID:30045855
- clec-38 (C-type lectin domain-containing protein 38): involved in, IGI with unc-40, unc-6 PMID:18434533; IGI with unc-6 PMID:18434533; IGI with unc-6, rpm-1 PMID:18434533
- unc-44 (AO66 ankyrin;Ankyrin-2;Trans-sialidase;UNC-44;ZU5 domain-containing protein): involved in, IMP PMID:25371370; IMP PMID:30045855
- mig-2 (Ras-related C3 botulinum toxin substrate 1;Signal recognition particle protein): involved in, IGI with ced-10 PMID:25371370; IMP PMID:30045855
- unc-40 (Netrin receptor unc-40): involved in, IGI with clec-38, unc-6 PMID:18434533; IMP PMID:25371370; IMP PMID:30045855
- ced-10 (Ras-related protein ced-10): involved in, IGI with mig-2 PMID:25371370; IMP PMID:30045855
- ncx-9 (Mitochondrial sodium/calcium exchanger protein): involved in, IMP PMID:28196860
